# NGG1

Organism: Saccharomyces cerevisiae
Source: YeastEnrichr library PPI Hubs BioGRID 2018
Set type: interaction partners of the named gene

Genes (55):
SBP1, PRP45, SPT15, ADY3, SPT3, CHD1, HFI1, MSS4, HAA1, PAB1, RTG2, CRM1, SPT7, CCR4, GCN4, SGF11, UBP8, SGF73, UBP3, ADA2, TAF5, SPT10, SPT20, PUF3, COY1,
SUS1, CTI6, GCN5, SPT8, RCK1, HHT1, TRA1, PDR1, HMO1, TAF9, NIF3, SPT21, IL1A, HHT2, ASF1, TADA2A, SRB2, TAF6, TAF10, SGF29, DHH1, ATXN7, PDR3, ATG17, MEC1,
AHC1, MOT1, TAF12, AHC2, TOM1
